Organism: Homo sapiens
Source: Gene Ontology annotations
Aspect: molecular function
Evidence codes: EXP inferred from experiment; IEA electronic annotation

Genes annotated directly (1):
- CYP3A4 (cytochrome P450 family 3 subfamily A member 4): enables, EXP PMID:11159812; IEA

GO term: 1,8-cineole 2-exo-monooxygenase activity
Catalysis of the reaction: 1,8-cineole + NADPH + H+ + O2 = 2-exo-hydroxy-1,8-cineole + NADP + H2O.
Identifier: GO:0102320
Parent terms: is a oxidoreductase activity, acting on paired donors, with incorporation or reduction of molecular oxygen, reduced flavin or flavoprotein as one donor, and incorporation of one atom of oxygen
